Organism: Homo sapiens
Source: Harmonizome
Gene-disease associations curated from genetic association studies

## beta-cell function; insulin resistance
disease cluster belonging to disease group metabolic (Genetic Association Database)
Genes: TH

## carcinoma, hepatocellular; fatty liver; liver cirrhosis; liver neoplasms
disease cluster belonging to disease group cancer (Genetic Association Database)
Genes: KLF6

## colorectal neoplasms; esophageal neoplasms; helicobacter infections; oesophageal neoplasm; stomach neoplasms
disease cluster belonging to disease group cancer (Genetic Association Database)
Genes: IL1B, IL1RN

## plasma lipid levels and body mass index
disease cluster belonging to disease group metabolic (Genetic Association Database)
Genes: SCARB1

## crohn disease; crohn's disease; tuberculosis, pulmonary
disease cluster belonging to disease group immune (Genetic Association Database)
Genes: NOD2

## cardiovascular diseases; myocardial ischemia
disease cluster belonging to disease group cardiovascular (Genetic Association Database)
Genes: ADRA1A, ADRB1, ADRB2, ADRB3

## shock
Genes: ACE

## hepatic artery thrombosis
disease cluster belonging to disease group other (Genetic Association Database)
Genes: F2

## myocardial infarct; c-reactive protein; stroke, ischemic
disease cluster belonging to disease group cardiovascular (Genetic Association Database)
Genes: CRP

## brain function
disease cluster belonging to disease group neurological (Genetic Association Database)
Genes: CHRNA7, FAH

## body mass; height; weight
disease cluster belonging to disease group metabolic (Genetic Association Database)
Genes: BCHE

## hdl cholesterol/ bmi
disease cluster belonging to disease group metabolic (Genetic Association Database)
Genes: PPARG

## pseudoachondroplasia and multiple epiphyseal dysplasia
disease cluster belonging to disease group other (Genetic Association Database)
Genes: COMP

## deafness; tuberculosis, multidrug-resistant
disease cluster belonging to disease group other (Genetic Association Database)
Genes: NR4A2

## familial adenomatous polyposis.
An autosomal dominant disease that is caused by mutations in the APC gene and involves formation of numerous polyps in the epithelium of the large intestine which are initially benign and later transform into colon cancer. (Human Disease Ontology, DOID_0050424)
Genes: APC

## brain edema; infarction, middle cerebral artery
disease cluster belonging to disease group neurological (Genetic Association Database)
Genes: AQP4

## biliary calculi; biliary tract neoplasm; biliary tract neoplasms; gallstones
disease cluster belonging to disease group cancer (Genetic Association Database)
Genes: ABCG8, AR, CETP, ESR1, ESR2, LRPAP1

## endometrial neoplasms; obesity
disease cluster belonging to disease group cancer (Genetic Association Database)
Genes: CYP19A1, ERBB2

## asthma (childhood)
disease cluster belonging to disease group immune (Genetic Association Database)
Genes: IL12B

## systemic lupus erythematosus; arthritis, rheumatoid
disease cluster belonging to disease group immune (Genetic Association Database)
Genes: IGLV@

## body mass; insulin; lipids; obesity
disease cluster belonging to disease group metabolic (Genetic Association Database)
Genes: ADIPOQ

## recessive charcot-marie-tooth disease
disease cluster belonging to disease group other (Genetic Association Database)
Genes: MTMR2

## alzheimer disease; alzheimer's disease; aphasia, primary progressive; dementia; memory disorders; neurodegenerative diseases
disease cluster belonging to disease group neurological (Genetic Association Database)
Genes: APOE, GRN, MAPT

## polycythemia vera(c15.378.190.636.753)/enzymology; polycythemia(c15.378.738)/enzymology
disease cluster belonging to disease group hematological (Genetic Association Database)
Genes: JAK2

## cerebellar medulloblastomas and cutaneous basal cell carcinomas.
disease cluster belonging to disease group cancer (Genetic Association Database)
Genes: BTRC

## celiac disease; dermatitis herpetiformis; inflammatory bowel diseases
disease cluster belonging to disease group immune (Genetic Association Database)
Genes: MYO9B

## neoplasms; pain
disease cluster belonging to disease group cancer (Genetic Association Database)
Genes: ABCB1, COMT

## high coronary heart disease risk particularly affects ser
disease cluster belonging to disease group cardiovascular (Genetic Association Database)
Genes: APOE

## birth weight; cystic fibrosis; ileus
disease cluster belonging to disease group unknown (Genetic Association Database)
Genes: CFTR

## chromosome aberrations; chromosome inversion; leukemia, myeloid; translocation, genetic
disease cluster belonging to disease group cancer (Genetic Association Database)
Genes: NPM1


Collection: GAD Gene-Disease Associations
